Organism: Homo sapiens
Source: Harmonizome dataset Pathway Commons Protein-Protein Interactions
Set type: interacting protein
Association: protein-protein associations from low-throughput or high-throughput protein-protein interaction data
Measurement: association by data aggregation

Genes (265):
PDHA1, TMUB1, NHERF2, NOS1, NUP210, OAT, RAB27A, SLC25A13, CNNM3, HNRNPF, HSPA5, GPRASP1, CAPNS1, KCNJ9, HADHB, GNB1, PC, PSMD2, SLC25A3, GRIA3, SLC25A6, PON2, TOMM70, MAPK8IP2, UCHL1,
GNL3L, RGS20, TMEM33, SLC25A5, CD9, ALDOA, ATP5F1A, CCKBR, ADGRG1, SRC, DSG2, PCBP2, RGS5, NSF, KPNB1, UBA52, HSPD1, STAT4, HNF4A, WNK1, TSHR, HNRNPH1, CEACAM1, GNAI2, PDHB,
RGS10, CD81, NDUFA5, MTHFD1, RAN, KRT9, HLA-B, C1QBP, RAB18, AIFM1, TMX1, SLC52A2, ETFB, CUL2, CNN1, TMEM259, FAM162A, CD68, PRKCD, DAD1, MCCC2, ATP5F1C, SSR4, GRK4, GAPDH,
USP20, RPLP1, SLC1A5, LONP1, ITCH, GPR37, KRT5, HSD17B12, ARR3, HDAC6, RGS9, TUBB2A, UFD1, EEF1D, VCP, AKAP12, AP2B1, HSPA9, GCDH, SNCG, ARRB2, VDAC2, GRK5, SLC25A10, HTR4,
NEDD4, MAPK14, PRKDC, SYNJ2BP, LRPPRC, ATP2B4, IL6R, NDUFS3, PHB2, KRT2, RPS5, PHB1, CNBP, PRKACA, UQCRC2, GRK2, IDH2, SLC39A14, NDUFS2, GPRC5B, TFRC, MRAP2, TUFM, UBB, IL1B,
GNAT2, RGS11, MAPK1, USP33, GNAI3, HNRNPU, VAPA, IDH3A, EEF2, HSPA1B, PTGER1, UBC, UBXN8, TUBB, NDUFV1, RANBP2, TARDBP, AKAP5, SRPRB, CLGN, AKT1, NPLOC4, TSG101, EIF2B1, SPTLC1,
PDIA6, NUP155, ADCY3, RNF41, KCNJ6, EEF1B2, ATP5F1B, ADRB3, TRAF1, LAMP2, GNA15, IDH3B, TTN, MRPL12, CAV3, ATP5PO, NUP93, OPRD1, REL, HSDL2, ARRDC1, PPP3CA, KCNJ3, GNA14, ERLIN2,
CANX, SERPINH1, TM9SF3, GRK1, DLAT, ATP1B3, RGS8, CD4, ARRDC3, SHMT2, HACL2, RPN2, MTHFD1L, RHOD, KCNJ5, GRK6, RAB3A, VHL, IMMT, RPN1, GNB4, SEC61A1, MAGI3, GNA11, STAT3,
KRT10, GRB2, RAP2C, VDAC1, MYLK2, HNRNPA2B1, GRK3, ATP1A1, PCBP1, ARHGDIA, ELOC, DNAJB11, MDM2, RGS17, HLA-C, STOM, KCNE1, RNF5, KCTD13, HNRNPK, ATP2A2, ARF4, SV2A, HSP90B1, COXFA4,
EEF1G, PLA2G2D, GMPR2, GNG2, GFM1, RACK1, JKAMP, EEF1A1, VEGFB, ACTG1, ARHGAP5, ECPAS, EGLN3, SLIRP, PGRMC1, TIMM50, ALDH18A1, NHERF1, EIF4A1, ARRB1, ARF6, SEC22B, MARCHF2, GNG12, IDH3G,
GRK7, FKBP8, GNAS, MCAM, CSK, KRT1, AMFR, SLC25A11, GNB2, HSD17B4, LMNB1, RGS2, INSR, FLNA, CALM1

Gene list: ADRB2
adrenoceptor beta 2, surface. This gene encodes beta-2-adrenergic receptor which is a member of the G protein-coupled receptor superfamily. This receptor is directly associated with one of its ultimate effectors, the class C L-type calcium channel Ca(V)1.2. This receptor-channel complex also contains a G protein, an adenylyl cyclase, cAMP-dependent kinase, and the counterbalancing phosphatase, PP2A. The assembly of the signaling complex provides a mechanism that ensures specific and rapid signaling by this G protein-coupled receptor. This gene is intronless. Different polymorphic forms, point mutations, and/or downregulation of this gene are associated with nocturnal asthma, obesity and type 2 diabetes. [provided by RefSeq, Jul 2008] (NCBI Entrez Gene Database, 154)
Link: http://www.ncbi.nlm.nih.gov/gene/154
